Organism: Canis lupus familiaris
Source: Gene Ontology annotations
Aspect: biological process
Evidence codes: IBA biological aspect of ancestor; IEA electronic annotation

Genes annotated directly (1):
- MYOCD (myocardin): involved in, IBA; IEA

Genes annotated directly: involved in, IEA (8):
ASB2, BMP4, GREM1, MESP1, TBX5, KDM6B, ALPK3, SIK1

Further genes annotated to more specific terms (28):
- PRICKLE1 (prickle planar cell polarity protein 1)
- MYH11 (myosin heavy chain 11)
- MAML1 (mastermind like transcriptional coactivator 1)
- FHL2 (four and a half LIM domains 2)
- IRX3 (iroquois homeobox 3)
- ACTN2 (actinin alpha 2)
- BMP10 (bone morphogenetic protein 10)
- MYLK3 (myosin light chain kinase 3)
- ACVR1 (activin A receptor type 1)
- WNT3A (Wnt family member 3A)
- FHOD3 (formin homology 2 domain containing 3)
- PDGFRA (platelet derived growth factor receptor alpha)
- LRRC10 (leucine rich repeat containing 10)
- TCAP (titin-cap)
- ALPK2 (alpha kinase 2)
- PROX1 (prospero homeobox 1)
- NRAP (nebulin related anchoring protein)
- NKX2-6 (NK2 homeobox 6)
- BMPR1A (bone morphogenetic protein receptor type 1A)
- TTN (titin)
- PLEC (plectin)
- SHOX2 (SHOX homeobox 2)
- PDGFRB (platelet derived growth factor receptor beta)
- ISL1 (ISL LIM homeobox 1)
- NEBL (nebulette)
- CSRP3 (cysteine and glycine rich protein 3)
- NEB (nebulin)
- HEY2 (hes related family bHLH transcription factor with YRPW motif 2)

GO term: cardiac muscle cell differentiation
The process in which a cardiac muscle precursor cell acquires specialized features of a cardiac muscle cell. Cardiac muscle cells are striated muscle cells that are responsible for heart contraction.
Identifier: GO:0055007
Synonyms: cardiomyocyte differentiation
Parent terms: is a cardiocyte differentiation; is a striated muscle cell differentiation; part of cardiac muscle tissue development
Child terms with annotated genes: atrial cardiac muscle cell differentiation (2); ventricular cardiac muscle cell differentiation (5); cardiac muscle cell development (28); cardiac pacemaker cell differentiation (6); cardiac muscle cell fate commitment (3); His-Purkinje system cell differentiation (2)
